Organism: Homo sapiens
Source: miEAA, miRTarBase mature

microRNAs (80):
- hsa-miR-124-3p
- hsa-miR-125a-3p
- hsa-miR-125b-5p
- hsa-miR-1264
- hsa-miR-1298-5p
- hsa-miR-130a-3p
- hsa-miR-130b-3p
- hsa-miR-132-3p
- hsa-miR-140-5p
- hsa-miR-1468-3p
- hsa-miR-148a-3p
- hsa-miR-148b-3p
- hsa-miR-149-5p
- hsa-miR-151a-3p
- hsa-miR-152-3p
- hsa-miR-153-3p
- hsa-miR-192-3p
- hsa-miR-194-5p
- hsa-miR-19a-3p
- hsa-miR-19b-3p
- hsa-miR-202-5p
- hsa-miR-20a-3p
- hsa-miR-212-3p
- hsa-miR-217-5p
- hsa-miR-2681-5p
- hsa-miR-301a-3p
- hsa-miR-301b-3p
- hsa-miR-30a-5p
- hsa-miR-3185
- hsa-miR-3192-3p
- hsa-miR-32-5p
- hsa-miR-337-3p
- hsa-miR-34a-5p
- hsa-miR-3646
- hsa-miR-3662
- hsa-miR-3666
- hsa-miR-379-3p
- hsa-miR-3927-3p
- hsa-miR-3934-5p
- hsa-miR-3973
- hsa-miR-411-3p
- hsa-miR-4276
- hsa-miR-4295
- hsa-miR-4463
- hsa-miR-448
- hsa-miR-4480
- hsa-miR-4499
- hsa-miR-454-3p
- hsa-miR-4650-3p
- hsa-miR-4694-3p
- hsa-miR-4699-3p
- hsa-miR-4704-3p
- hsa-miR-4761-5p
- hsa-miR-4762-3p
- hsa-miR-4773
- hsa-miR-4776-3p
- hsa-miR-4795-5p
- hsa-miR-513b-5p
- hsa-miR-520g-3p
- hsa-miR-520h
- hsa-miR-545-3p
- hsa-miR-548aj-5p
- hsa-miR-548aw
- hsa-miR-548c-3p
- hsa-miR-548f-5p
- hsa-miR-548g-5p
- hsa-miR-548x-5p
- hsa-miR-561-3p
- hsa-miR-6077
- hsa-miR-6504-3p
- hsa-miR-656-5p
- hsa-miR-6807-3p
- hsa-miR-6831-5p
- hsa-miR-6890-3p
- hsa-miR-7-5p
- hsa-miR-764
- hsa-miR-7702
- hsa-miR-92a-3p
- hsa-miR-92b-3p
- hsa-miR-944

microRNA set: FXR1
